Phenotype: Focal seizure with eyelid myoclonia
Species: Homo sapiens
Database: Human Phenotype Ontology gene annotations
Description: Focal seizure with eyelid myoclonia, not eyelid myoclonias in the context of absence seizures.
Identifier: HP:0011168
Parent terms: is a Focal myoclonic seizure

Genes with this phenotype in their diseases (1):
- PIGA (phosphatidylinositol glycan anchor biosynthesis class A): multiple congenital anomalies-hypotonia-seizures syndrome 2 (OMIM:300868, 1/1)
